Organism: Homo sapiens
Source: Enrichr library Rummagene signatures
Set type: gene sets mined from supplementary tables of open-access papers
Resource: https://rummagene.com/

Labelled down (194):
LAMC1 ADAM28 DHRS7 NDUFA10 PABPC1 TCEA1 RCN2 PTPN22 G3BP1 VNN1 SQOR LBR MRPL21 ERC1 PPID EIF4EBP2 EEA1 FABP5 SNAP23 GSTM5 PRKCSH HAGH RTN4 CHIA TACC2
LRP1B ATP5F1E DHX36 TOMM20 PPP1R14B TNFRSF14 PDIA4 DDTL S100A11 FABP5P3 ASAP2 PSAP GSTM2 PLXNB2 SPECC1 CLIP1 LETM1 CA2 NUP54 HDDC2 MAP9 OS9 GOLGA4 SRRM2 HS1BP3
HYOU1 ZNF638 PRSS3P2 DNAH12 TPM1 RRBP1 INTS3 NDUFA12 PPIC LAMA5 DSP GTF3C2 FGG RAI14 MOCS1 PSMA1 CNN2 COL6A2 ITGA1 TRIM28 TPM4 CETN2 PPL GCSH EIF3J
BCL11B SHOX2 PRSS1 CHCHD4 LRPAP1 AKAP13 FASTKD2 CLIC5 PPP1R2 RHOBTB3 COL6A1 HMGB2 PRDX6 RAD23A FOXA1 MRPS22 SERPINH1 SYNE2 PACSIN2 SFTPD TELO2 PPP1R2B PFDN5 H1-4 CDH1
GOLGA2 DDT CD47 MECR TST RPLP0 TPD52 HADHB AKR1A1 SSX2IP AGER MYO15A HSD17B4 MRRF TPD52L2 COTL1 NUCB2 RPLP0P6 COL6A3 FAM162A SFTPB MAN2B1 ATP5F1EP2 CTNNA1 PPP1R2P1
H1-1 CAT MAP2 KRT77 MIA3 ACAA2 FBLN2 ITGA8 THSD4 PPA2 NDUFA5 HP1BP3 GOLGB1 HYI AKR7A2 COX5B KRT1 CAVIN1 PPP1R12C SGSH MPRIP MRPS34 WTAP NUDC GLRX
ARHGDIA KHDRBS1 CROCC DGUOK UACA AKR7A3 PRSS3 LGALS3 IDH2 NID1 FSTL4 PABPC3 TGM2 GRSF1 MACROD1 BCL9 MUC4 CCDC86 OXCT1 CCDC91 FBN1 ARPC3 CHMP5 NUP98 CUTA
GOLGA3 AKR7L TPR AK2 AATF APEX1 FDXR MAP7 PRSS2 MYH14 NFKB2 SARNP MAP4 CHMP4C PARP3 EPS8L2 MYCBPAP ASPDH GSTM1

Gene set: PMC5527099-41598 2017 6922 MOESM3 ESM.xls-DOWN In CAF Terms With Genes-Gene Symbol
Study: PMC5527099
